insulin receptor complex
Danio rerio, Gene Ontology annotations

A disulfide-bonded, heterotetrameric receptor complex. The alpha chains are entirely extracellular, while each beta chain has one transmembrane domain. The ligand binds to the alpha subunit extracellular domain and the kinase is associated with the beta subunit intracellular domain.

Identifier: GO:0005899
Parent terms: is a plasma membrane signaling receptor complex; is a protein kinase complex
Aspect: cellular component
Evidence codes: IBA biological aspect of ancestor

Genes annotated directly (1):
- igf1rb (insulin like growth factor 1b receptor): part of, IBA
